Organism: Homo sapiens
Source: miEAA, NPInter mature

microRNAs (19):
- hsa-miR-410-3p
- hsa-miR-23b-3p
- hsa-miR-130a-3p
- hsa-miR-129-5p
- hsa-miR-342-3p
- hsa-miR-216a-3p
- hsa-miR-340-5p
- hsa-miR-10a-3p
- hsa-miR-488-3p
- hsa-miR-4644
- hsa-miR-27b-3p
- hsa-miR-23c
- hsa-miR-3681-3p
- hsa-miR-23a-3p
- hsa-miR-129-2-3p
- hsa-miR-185-3p
- hsa-miR-379-3p
- hsa-miR-4306
- hsa-miR-202-3p

microRNA set: NONHSAG024860
